Disease: Behavior Disorders
Species: Homo sapiens
Database: DisGeNET, curated associations
UMLS: C0004930
Class: Mental or Behavioral Dysfunction

Associated genes (12):
- MAOA (monoamine oxidase A): score 0.32; CTD; 1 papers
- COMT (catechol-O-methyltransferase): score 0.31; CTD; 1 papers
- DDC (dopa decarboxylase): score 0.30; CTD; 1 papers
- IFNA2 (interferon alpha 2): score 0.30; CTD; 1 papers
- LMX1B (LIM homeobox transcription factor 1 beta): score 0.30; CTD; 1 papers
- NOS1 (nitric oxide synthase 1): score 0.30; CTD; 1 papers
- ABCB1 (ATP binding cassette subfamily B member 1): score 0.30; CTD; 1 papers
- POMC (proopiomelanocortin): score 0.30; CTD; 1 papers
- TRPC6 (transient receptor potential cation channel subfamily C member 6): score 0.30; CTD; 1 papers
- XK (X-linked Kx blood group antigen, Kell and VPS13A binding protein): score 0.30; CTD; 1 papers
- DGCR8 (DGCR8 microprocessor complex subunit): score 0.30; CTD; 1 papers
- DTNBP1 (dystrobrevin binding protein 1): score 0.30; CTD; 1 papers
